microRNA set: NONHSAG040441
Species: Homo sapiens
Database: miEAA, NPInter mature

microRNAs (1):
- hsa-miR-382-5p
